Organism: Homo sapiens
Source: miEAA, NPInter precursor

microRNAs (2):
hsa-mir-206, hsa-mir-448

microRNA set: RP11-973H7.2
